Organism: Mus musculus
Source: miEAA, miRTarBase mature

microRNAs (23):
- mmu-miR-1903
- mmu-miR-1187
- mmu-miR-1198-5p
- mmu-miR-466d-5p
- mmu-miR-466a-5p
- mmu-miR-324-3p
- mmu-miR-297b-5p
- mmu-miR-466l-5p
- mmu-miR-329-3p
- mmu-miR-466i-5p
- mmu-miR-511-3p
- mmu-miR-693-5p
- mmu-miR-466k
- mmu-miR-466p-5p
- mmu-miR-1955-3p
- mmu-miR-466i-3p
- mmu-miR-362-3p
- mmu-miR-297a-5p
- mmu-miR-34b-5p
- mmu-miR-297c-5p
- mmu-miR-466e-5p
- mmu-miR-126a-5p
- mmu-miR-207

microRNA set: Rab3c
